# protein localization to kinetochore

Organism: Arabidopsis thaliana
Source: Gene Ontology annotations
Aspect: biological process
Evidence codes: IPI physical interaction

Any process in which a protein is transported to, or maintained at, the kinetochore.

Genes annotated directly (1):
- EMB3006 (embryo defective 3006): acts upstream of or within, IPI with MIS12 PMID:34850467

Further genes annotated to more specific terms (1):
AT1G19880

Identifier: GO:0034501
Synonyms: protein localisation to kinetochore
Parent terms: is a protein localization to chromosome, centromeric region; is a protein localization to condensed chromosome
Child terms with annotated genes: chromosome passenger complex localization to kinetochore (1)
